Compound: Amrinone
Species: Homo sapiens
Database: DSigDB
Evidence: ChEMBL activity

Targets (11):
- CYP3A4 (cytochrome P450 family 3 subfamily A member 4): Potency 19952.6 nM
- CYP2C19 (cytochrome P450 family 2 subfamily C member 19): AC50 5011.87 nM; Potency 5011.9 nM
- HIF1A (hypoxia inducible factor 1 subunit alpha): Potency 3981.1 nM
- EHMT2 (euchromatic histone lysine methyltransferase 2): Potency 5623.4 nM; Potency 44668.4 nM
- MAPT (microtubule associated protein tau): Potency 1412.5 nM; Potency 3548.1 nM; Potency 4466.8 nM; Potency 1995.3 nM
- THRB (thyroid hormone receptor beta): Potency 14125.4 nM
- ALDH1A1 (aldehyde dehydrogenase 1 family member A1): Potency 11220.2 nM
- ALOX15 (arachidonate 15-lipoxygenase): Potency 12589.3 nM
- CYP1A2 (cytochrome P450 family 1 subfamily A member 2): AC50 15848.9 nM
- KDM4E (lysine demethylase 4E): Potency 1122.0 nM
- HSD17B10 (hydroxysteroid 17-beta dehydrogenase 10): Potency 10000.0 nM
